Abetalipoproteinemia
Homo sapiens, DisGeNET, all sources

UMLS: C0000744
Class: Disease or Syndrome

Score 0.3 or more (1):
MTTP

Score 0.1 to 0.3 (10):
APOB, VPS13A, SAR1B, PANK2, GATA1, ABL1, CAD, KCNN4, XK, CYP4F22

Score below 0.1, mostly text-mined (54):
HADHB, MT1B, BCR, HADHA, EVPL, RN7SL263P, GPT, LGALS1, MPO, TNFSF11, ABL2, ACTB, ALK, APOE, CBL, CD34, CDKN2B, EPHA4, ETV6, FABP1, GFI1, HIF1A, IL10, IL11, JAK2,
LDLR, MAP3K1, KMT2A, MYB, NPM1, TNFRSF11B, PIK3C2A, PRL, PTPN1, CCL2, TEK, SORBS2, TNFRSF11A, IL18R1, WASF1, EBI3, MRPL28, SMR3B, SUB1, PTP4A3, PART1, NXT1, NOX4, HDL3, JPH3,
CRLF2, FAM107B, PCSK9, H3P9
